# negative regulation of lipopolysaccharide-mediated signaling pathway

Organism: Bos taurus
Source: Gene Ontology annotations
Aspect: biological process
Evidence codes: IEA electronic annotation; ISS sequence or structural similarity

Any process that stops, prevents, or reduces the frequency, rate or extent of signaling in response to detection of lipopolysaccharide.

Genes annotated directly (4):
- DEFB114 (defensin beta 114): involved in, IEA
- LTF (lactotransferrin): involved in, ISS
- CACTIN (cactin, spliceosome C complex subunit): involved in, IEA
- NFKBIL1 (NFKB inhibitor like 1): involved in, IEA

Further genes annotated to more specific terms (2):
ACOD1, TNFAIP3

Identifier: GO:0031665
Synonyms: down regulation of lipopolysaccharide-mediated signaling pathway; down-regulation of lipopolysaccharide-mediated signaling pathway; downregulation of lipopolysaccharide-mediated signaling pathway; negative regulation of lipopolysaccharide-mediated signalling pathway; negative regulation of LPS-mediated signaling pathway
Parent terms: is a negative regulation of response to biotic stimulus; is a negative regulation of signal transduction; is a regulation of lipopolysaccharide-mediated signaling pathway; is a negative regulation of response to external stimulus
Regulates: negatively regulates lipopolysaccharide-mediated signaling pathway
Child terms with annotated genes: tolerance induction to lipopolysaccharide (2)
